Organism: Homo sapiens
Source: Gene Ontology annotations
Aspect: cellular component
Evidence codes: IBA biological aspect of ancestor; IDA direct assay; IEA electronic annotation

Genes annotated directly (2):
- AIP (AHR interacting HSP90 co-chaperone): part of, IEA
- HSP90AB1 (heat shock protein 90 alpha family class B member 1): part of, IDA PMID:15581363

Genes annotated directly: part of, IBA (6):
- BMAL2 (basic helix-loop-helix ARNT like 2)
- AHRR
- AHR
- BMAL1 (basic helix-loop-helix ARNT like 1)
- ARNT
- ARNT2

GO term: aryl hydrocarbon receptor complex
A protein complex that acts as an aryl hydrocarbon (Ah) receptor. Cytosolic and nuclear Ah receptor complexes have different subunit composition, but both contain the ligand-binding subunit AhR.
Identifier: GO:0034751
Synonyms: AhR complex; AHRC
Parent terms: is a signaling receptor complex; is a intracellular protein-containing complex
Child terms with annotated genes: cytosolic aryl hydrocarbon receptor complex (1); nuclear aryl hydrocarbon receptor complex (2)
